Gene list: TG(14:0/22:5(4Z,7Z,10Z,13Z,16Z)/22:6(4Z,7Z,10Z,13Z,16Z,19Z))
Species: Homo sapiens
Database: Harmonizome dataset HMDB Metabolites of Enzymes
Link: http://www.hmdb.ca/metabolites/HMDB42749
Set type: metabolite
Association: protein-metabolite associations by manual literature curation
Measurement: association by literature curation

Genes (34):
- PNLIP (pancreatic lipase)
- APOB (apolipoprotein B)
- MOGAT3 (monoacylglycerol O-acyltransferase 3)
- PLB1 (phospholipase B1)
- CEL (carboxyl ester lipase)
- APOC3 (apolipoprotein C3)
- PNPLA3 (patatin like domain 3, 1-acylglycerol-3-phosphate O-acyltransferase)
- CETP (cholesteryl ester transfer protein)
- LIPG (lipase G, endothelial type)
- PNLIPRP2 (pancreatic lipase related protein 2 (gene/pseudogene))
- PNLIPRP1 (pancreatic lipase related protein 1)
- LPL (lipoprotein lipase)
- DGAT2 (diacylglycerol O-acyltransferase 2)
- MTTP (microsomal triglyceride transfer protein)
- P4HB (prolyl 4-hydroxylase subunit beta)
- LIPE (lipase E, hormone sensitive type)
- APOA5 (apolipoprotein A5)
- MGLL (monoglyceride lipase)
- CES1 (carboxylesterase 1)
- DGAT1 (diacylglycerol O-acyltransferase 1)
- MOGAT1 (monoacylglycerol O-acyltransferase 1)
- CPT2 (carnitine palmitoyltransferase 2)
- CPT1A (carnitine palmitoyltransferase 1A)
- LIPC (lipase C, hepatic type)
- LIPA (lipase A, lysosomal acid type)
- LIPF (lipase F, gastric type)
- APOA1 (apolipoprotein A1)
- APOA4 (apolipoprotein A4)
- APOE (apolipoprotein E)
- CD36 (CD36 molecule (CD36 blood group))
- PNPLA4 (patatin like domain 4, phospholipase and triacylglycerol lipase)
- MOGAT2 (monoacylglycerol O-acyltransferase 2)
- SLC27A1 (solute carrier family 27 member 1)
- CPT1B (carnitine palmitoyltransferase 1B)
